# voltage-gated proton channel activity

Organism: Homo sapiens
Source: Gene Ontology annotations
Aspect: molecular function
Evidence codes: IBA biological aspect of ancestor; IDA direct assay; IEA electronic annotation; IMP mutant phenotype; ISS sequence or structural similarity

Enables the transmembrane transfer of a proton by a voltage-gated channel. A voltage-gated channel is a channel whose open state is dependent on the voltage across the membrane in which it is embedded.

Genes annotated directly (1):
- HVCN1 (hydrogen voltage gated channel 1): enables, IDA PMID:16554753; IMP PMID:20548053; IDA PMID:22020278; IDA PMID:27859356; 4 more

Shown not to apply (1):
- CYBB (cytochrome b-245 beta chain): enables, IDA PMID:11477065; IDA PMID:12034764

Identifier: GO:0030171
Synonyms: voltage gated proton channel activity; voltage-dependent proton channel activity
Parent terms: is a proton channel activity; is a voltage-gated monoatomic cation channel activity
